# negative regulation of multicellular organism growth

Organism: Arabidopsis thaliana
Source: Gene Ontology annotations
Aspect: biological process
Evidence codes: IMP mutant phenotype

Any process that stops, prevents, or reduces the frequency, rate or extent of growth of an organism to reach its usual body size.

Genes annotated directly (1):
- NIK1 (NSP-interacting kinase 1): involved in, IMP PMID:19112492

Identifier: GO:0040015
Synonyms: negative regulation of body growth; negative regulation of body size
Parent terms: is a regulation of multicellular organism growth; is a negative regulation of developmental growth; is a negative regulation of multicellular organismal process
Regulates: negatively regulates multicellular organism growth
